# autoimmune hepatitis

Organism: Rattus norvegicus
Source: Alliance of Genome Resources disease annotations
Evidence codes: IDA direct assay; IEA electronic annotation

An autoimmune disease of gastrointestinal tract that results in inflammation located in liver caused by the body's immune system attacking the liver cells.

Associated genes (28):
- Adipoq (adiponectin, C1Q and collagen domain containing): marker via orthology, IEA based on ADIPOQ (Hsa)
- Ctla4 (cytotoxic T-lymphocyte-associated protein 4): implicated via orthology, IEA based on CTLA4 (Hsa)
- Cyp2d2 (cytochrome P450, family 2, subfamily d, polypeptide 2): implicated via orthology, IEA based on CYP2D6 (Hsa)
- Cyp2d3 (cytochrome P450, family 2, subfamily d, polypeptide 3): implicated via orthology, IEA based on CYP2D6 (Hsa)
- Cyp2d4 (cytochrome P450, family 2, subfamily d, polypeptide 4): implicated via orthology, IEA based on CYP2D6 (Hsa)
- Cyp2d5 (cytochrome P450, family 2, subfamily d, polypeptide 5): implicated via orthology, IEA based on CYP2D6 (Hsa)
- Dnase1 (deoxyribonuclease 1): marker via orthology, IEA based on DNASE1 (Hsa)
- F2 (coagulation factor II, thrombin): implicated via orthology, IEA based on F2 (Hsa) | marker via orthology, IEA based on F2 (Hsa)
- Fas (Fas cell surface death receptor): marker via orthology, IEA based on FAS (Hsa)
- Hras (HRas proto-oncogene, GTPase): implicated via orthology, IEA based on HRAS (Hsa)
- Hrasl1 (HRas proto-oncogene, GTPase like 1): implicated via orthology, IEA based on HRAS (Hsa)
- Il2 (interleukin 2): marker via orthology, IEA based on IL2 (Hsa)
- Il21 (interleukin 21): marker via orthology, IEA based on IL21 (Hsa)
- Il4 (interleukin 4): implicated via orthology, IEA based on IL4 (Hsa) | marker via orthology, IEA based on IL4 (Hsa)
- Kir3dl1 (killer cell immunoglobulin like receptor, three Ig domains and long cytoplasmic tail 1): implicated via orthology, IEA based on KIR2DL2 (Hsa)
- Mir155 (microRNA 155): marker via orthology, IEA based on MIR155 (Hsa)
- Pdcd1 (programmed cell death 1): implicated via orthology, IEA based on PDCD1 (Hsa)
- Pdia3 (protein disulfide isomerase family A, member 3): implicated via orthology, IEA based on PDIA3 (Hsa) | implicated, IDA PMID:20208391
- RT1-B (RT1 class II, locus B): implicated via orthology, IEA based on HLA-DQB1 (Hsa)
- RT1-Bb (RT1 class II, locus Bb): implicated via orthology, IEA based on HLA-DQB1 (Hsa)
- RT1-Db1 (RT1 class II, locus Db1): implicated via orthology, IEA based on HLA-DRB1 (Hsa)
- RT1-Db2 (RT1 class II, locus Db2): implicated via orthology, IEA based on HLA-DRB1 (Hsa)
- RT1-Hb-ps1 (RT1 class II, locus Hb, pseudogene 1): implicated via orthology, IEA based on HLA-DPB1 (Hsa)
- Stat4 (signal transducer and activator of transcription 4): implicated via orthology, IEA based on STAT4 (Hsa)
- Tnf (tumor necrosis factor): marker via orthology, IEA based on TNF (Hsa)
- Vdr (vitamin D receptor): implicated via orthology, IEA based on VDR (Hsa)
- Vegfa (vascular endothelial growth factor A): marker via orthology, IEA based on VEGFA (Hsa)
- Zfhx3 (zinc finger homeobox 3): marker via orthology, IEA based on ZFHX3 (Hsa)

Identifier: DOID:2048
Synonyms: autoimmune chronic active hepatitis; autoimmune chronic hepatitides; Autoimmune Chronic Hepatitis; autoimmune hepatitides; autoimmune hepatitis with centrilobular necrosis
Parent terms: is a autoimmune disease of gastrointestinal tract; is a Chronic Hepatitis
